Organism: Arabidopsis thaliana
Source: Gene Ontology annotations
Aspect: molecular function
Evidence codes: IBA biological aspect of ancestor; IDA direct assay

Genes annotated directly (1):
- TFIIIA (transcription factor IIIA): enables, IDA PMID:12711688; IBA

Further genes annotated to more specific terms (1):
- AT1G19485 (Transducin/WD40 repeat-like superfamily protein)

GO term: 5S rDNA binding
Binding to a 5S rDNA sequence, encoding ribosomal 5S rRNA, which is individually transcribed by RNA polymerase III, rather than by RNA polymerase I, in species where it exists.
Identifier: GO:0080084
Parent terms: is a rDNA binding
Child terms with annotated genes: RNA polymerase III type 1 promoter sequence-specific DNA binding (1)
